# PMC10247733-41408 2023 863 MOESM2 ESM.pdf-576-ZNF582 ZNF582

Organism: Homo sapiens
Source: Enrichr library Rummagene transcription factors
Set type: gene sets mined from supplementary tables of open-access papers
Resource: https://rummagene.com/

Genes (20):
ZNF124, ZNF136, ZNF583, ZNF585A, ZNF585B, ZNF592, ZNF593, ZNF597, ZNF598, ZNF605, ZNF606, ZNF608, ZNF609, ZNF618, ZNF622, ZNF623, ZNF628, ZNF629, ZNF670, ZNF880

Study: PMC10247733
